Organism: Homo sapiens
Source: miEAA, miRBase Seed family mature

microRNAs (1):
hsa-miR-634

microRNA set: ACCAGCA
